Smooth muscle cell, External genitalia
Mus musculus, CellMarker 2.0

Cell Ontology: CL:0000192
Papers: Developmental and sexual dimorphic atlas of the prenatal mouse external genitalia at the single-cell level. Proceedings of the National Academy of Sciences of the United States of America 2021 (PMID 34155146)
Tissue: External genitalia
Condition: normal

Marker genes (3):
- Rgs5 (regulator of G-protein signaling 5): experiment (PMID 34155146)
- Acta2 (actin alpha 2, smooth muscle, aorta): experiment (PMID 34155146)
- Itga1 (integrin alpha 1): experiment (PMID 34155146)
